# GCK

Organism: Homo sapiens
Source: miEAA, miRTarBase mature

microRNAs (39):
hsa-miR-1277-5p, hsa-miR-1295b-3p, hsa-miR-190a-3p, hsa-miR-3163, hsa-miR-3191-3p, hsa-miR-3202, hsa-miR-329-3p, hsa-miR-335-5p, hsa-miR-362-3p, hsa-miR-3909, hsa-miR-3924, hsa-miR-3941, hsa-miR-409-3p, hsa-miR-4263, hsa-miR-4302, hsa-miR-4509, hsa-miR-4524b-3p, hsa-miR-4533, hsa-miR-4744, hsa-miR-4789-3p, hsa-miR-4789-5p, hsa-miR-4799-5p, hsa-miR-5011-5p, hsa-miR-5580-3p, hsa-miR-568,
hsa-miR-576-5p, hsa-miR-603, hsa-miR-6072, hsa-miR-6079, hsa-miR-627-3p, hsa-miR-6733-3p, hsa-miR-6758-3p, hsa-miR-6795-5p, hsa-miR-6852-3p, hsa-miR-6887-5p, hsa-miR-6891-3p, hsa-miR-8080, hsa-miR-8485, hsa-miR-92b-5p
